# ALLYLESTRENOL

Organism: Homo sapiens
Source: Probes & Drugs

Targets (14):
- ADORA3 (adenosine A3 receptor): biochemical pActivity 5.41
- PGR (progesterone receptor): agonist; biochemical pActivity 8.41
- SLC6A4 (solute carrier family 6 member 4): biochemical pActivity 5.76
- LMNA (lamin A/C): biochemical pActivity 6.15
- CHRM1 (cholinergic receptor muscarinic 1): cellular pActivity 4.82
- SLC6A3 (solute carrier family 6 member 3): biochemical pActivity 4.99
- ESR2 (estrogen receptor 2): agonist; drug target
- SLC6A2 (solute carrier family 6 member 2): biochemical pActivity 5.17
- PTGS1 (prostaglandin-endoperoxide synthase 1): biochemical pActivity 4.59
- CHRM2 (cholinergic receptor muscarinic 2): biochemical pActivity 6.31
- ALDH1A1 (aldehyde dehydrogenase 1 family member A1): biochemical pActivity 4.4
- AR (androgen receptor): biochemical pActivity 6.86
- ESR1 (estrogen receptor 1): agonist; biochemical pActivity 6.48
- SLC6A9 (solute carrier family 6 member 9): blocker
